Organism: Mus musculus (genes given as human orthologs)
Source: Harmonizome
observed phenotypes of transgenic mice collected from mouse phenotyping studies

CITED2, HEY2, LOX, RXRA (pulmonary artery stenosis; An abnormal narrowing or constriction of the pulmonary artery, in the main pulmonary artery and/or in the left or right pulmonary artery branches. (Human Phenotype Ontology, HP_0004415))
CRH, WWOX (increased adrenal gland weight; greater average weight of the pair of endocrine glands located above the kidney that are responsible for steroid hormone secretion from the cortex and neurotransmitter (such as epinephrine and norepinephrine) secretion from the medulla (Mammalian Phenotype Ontology, MP_0013307))
GBX2, NRG1, PHOX2B (absent trigeminal nerve; lack of the chief sensory nerve of the face and motor nerve of the muscles of mastication; has three major divisions: ophthalmic, maxillary and mandibular (Mammalian Phenotype Ontology, MP_0001066))
VANGL2 (abnormal cervical flexure morphology; any structural anomaly in the ventrally concave flexure of the embryonic brain occurring at the junction of hindbrain and spinal cord (Mammalian Phenotype Ontology, MP_0010744))
ADAM10, ERBB3 (abnormal pontine flexure morphology; any structural anomaly of the dorsally concave bend of the embryonic rhombencephalon that produces a thinning of the roof of the pons and medulla oblongata and defines the boundary between the metencephalon and myelencephalon in the embryo (Mammalian Phenotype Ontology, MP_0000844))
ATOH1, ATP2B2, KCNQ1, LAMA2, POU4F3, SOX2 (absent vestibular hair cells; absence of the sensory epithelial cells of the maculae and cristae of the membranous labyrinth of the inner ear which are normally in synaptic contact with the vestibular nerve (Mammalian Phenotype Ontology, MP_0004325))
APOE, NOS3 (renal glomerulus lipidosis; presence of lipid deposits and/or lipid-laden foam cells in the renal glomerular tufts (Mammalian Phenotype Ontology, MP_0011561))
KEL, XK (increased myelin sheath thickness; increase in the depth of the insulating envelope that surrounds nerve fibers or axons (Mammalian Phenotype Ontology, MP_0011730))
AP3B1, B2M, CD247, CHRNB2, MYCBP2, TENM2 (abnormal lateral geniculate nucleus morphology; any structural anomaly of the group of neurons that serve as the primary processor of visual information received from the retina via the optic tract and send processed information to the visual cortex of the occipital lobe (Mammalian Phenotype Ontology, MP_0004165))
GON4L (increased salivary adenocarcinoma incidence)
CCNG1 (decreased hepatoma incidence; less than the expected number of malignant tumors composed of neoplastic liver cells in a specific population in a given time period (Mammalian Phenotype Ontology, MP_0010265))
BAX, GPR149, PGR (increased mature ovarian follicle number; than normal numbers of ovarian follicles that are ready for ovulation and present a blanched spot (the follicular stigma) where the graafian follicle is about to rupture on the surface of the ovary; a first maturation (meiotic) division of the primary oocyte usually occurs just prior to rupture of the follicle (Mammalian Phenotype Ontology, MP_0008870))
OMA1, RAD51D (decreased cellular sensitivity to alkylating agents; reduced incidence of cell death following exposure to agents that cause DNA damage (Mammalian Phenotype Ontology, MP_0008403))
NR3C2 (abnormal extraglomerular mesangial cell morphology; any structural anomaly of the light-staining cells in the kidney found outside the glomerulus, near the vascular pole and macula densa; lacis cells form the juxtaglomerular apparatus in combination with two other types of cells: the macula densa of the distal convoluted tubule and juxtaglomerular cells of the afferent arteriole (Mammalian Phenotype Ontology, MP_0011302))
ATP2B2, EMX2, IGF1, KCNQ1, LMX1A, MARVELD2 (syndromic hearing impairment; hearing impairment that is usually associated with malformations of the external ear and other inherited signs and symptoms (Mammalian Phenotype Ontology, MP_0006330))
KY, NPR3 (absent nucleus pulposus; missing the notochord remnant normally found in the center of the intervertebral disc (Mammalian Phenotype Ontology, MP_0006393))
CRB2, EOMES, FOXH1, MAP4K4, MIXL1, ZIC3 (abnormal anterior primitive streak morphology; any structural anomaly of the anterior region of the vertebrate primitive streak which gives rise to the axial and paraxial mesoderm, the definitive endoderm, the primitive groove, and the primitive node (Mammalian Phenotype Ontology, MP_0012739))
EDAR (abnormal enamel organ morphology; any structural anomaly of the circumscribed mass of ectodermal cells which bud off from the dental lamina; it becomes cup-shaped and develops on its internal face the ameloblast layer of cells that produces the enamel cap of a developing tooth (Mammalian Phenotype Ontology, MP_0010747))
CYBB, INS, MAS1, PARP1, PTGS1, SLC4A5 (increased renal glomerular filtration rate; greater than the normal volume of water filtered out of the plasma through glomerular capillary walls into the Bowman's capsule per unit time (Mammalian Phenotype Ontology, MP_0005527))
INSM1, PDPK1, PDX1 (pancreatic islet hypoplasia; underdevelopment or decreased size of the clusters of hormone-producing cells that are scattered throughout the pancreas, usually due an decreased number of cells (Mammalian Phenotype Ontology, MP_0009169))
CLCN5 (abnormal urine insulin level; any change in the amount of insulin in the urine (Mammalian Phenotype Ontology, MP_0011558))
CEP290, CFC1, DNAH11, LEFTY2, MEGF8, MKS1 (accessory spleen; An accessory spleen is a round, iso-echogenic, homogenic and smooth structure and is seen as a normal variant mostly on the medial contour of the spleen, near the hilus or around the lower pole. This has no pathogenic relevance. (Human Phenotype Ontology, HP_0001747))
ADD2, MUS81, THBS1 (abnormal pulse pressure; anomaly in the difference between systolic and diastolic blood pressure (Mammalian Phenotype Ontology, MP_0003882))
GATM, SLC6A8 (decreased creatine level; reduction in the amount of the amino acid that is found in muscle tissue of vertebrates as phosphocreatine and supplies energy for muscle contraction when metabolized (Mammalian Phenotype Ontology, MP_0010062))
CACNG2, CST3, DCX, NR4A3, PLCB1, PRKAB1 (loss of hippocampal neurons; loss of neurons in the hippocampal region of the brain, commonly due to an apoptotic event (Mammalian Phenotype Ontology, MP_0003240))
TCIRG1, TRAF3IP2 (abnormal spleen b cell corona morphology; any structural anomaly of the area of the spleen secondary B follicle that surrounds the germinal center and harbors the small recirculating B lymphocytes (Mammalian Phenotype Ontology, MP_0002360))
KISS1R (decreased adrenal gland weight; reduced average weight of the pair of endocrine glands located above the kidney that are responsible for steroid hormone secretion from the cortex and neurotransmitter (such as epinephrine and norepinephrine) secretion from the medulla (Mammalian Phenotype Ontology, MP_0013308))
CLDN2, CYP4A11, NPPA, NR3C2 (abnormal renal sodium reabsorbtion; any anomaly in the process by which sodium ions are transported out of the renal tubules back into the bloodstream (Mammalian Phenotype Ontology, MP_0010109))
ATOX1, ATP7A, ATP7B, CP, SCO2, STEAP3 (abnormal liver copper level; anomaly in the amount of copper present in the liver tissue (Mammalian Phenotype Ontology, MP_0003065))
EMX2, WNT9B (abnormal cranial vagina morphology; any structural anomaly of the upper third of the female reproductive canal located between the uterus and the vulva, usually due to a developmental arrest or agenesis of the caudal Mullerian ducts (Mammalian Phenotype Ontology, MP_0009077))

Collection: MPO Gene-Phenotype Associations
